# high-density lipoprotein particle receptor activity

Organism: Homo sapiens
Source: Gene Ontology annotations
Aspect: molecular function
Evidence codes: IBA biological aspect of ancestor; IDA direct assay; IEA electronic annotation; IMP mutant phenotype; ISS sequence or structural similarity

Combining with a high-density lipoprotein particle and delivering the high-density lipoprotein into the cell via endocytosis.

Genes annotated directly (2):
- ILDR1 (immunoglobulin like domain containing receptor 1): enables, ISS; IBA; IEA
- SCARB1 (scavenger receptor class B member 1): enables, IMP (occurs in brain endothelium) PMID:11208913; IDA PMID:11792700; IDA PMID:9211901

Identifier: GO:0070506
Synonyms: HDL receptor; high-density lipoprotein receptor activity
Parent terms: is a lipoprotein particle receptor activity
